microRNA set: NONMMUG020623
Species: Mus musculus
Database: miEAA, NPInter mature

microRNAs (15):
- mmu-miR-103-3p
- mmu-miR-107-3p
- mmu-miR-129-2-3p
- mmu-miR-135a-5p
- mmu-miR-135b-5p
- mmu-miR-18a-5p
- mmu-miR-18b-5p
- mmu-miR-29b-3p
- mmu-miR-29c-3p
- mmu-miR-338-3p
- mmu-miR-452-3p
- mmu-miR-497a-5p
- mmu-miR-5624-3p
- mmu-miR-6395
- mmu-miR-6419
